Set: Norovirus Hu/GI.2/Jingzhou/2013401/CHN nonstructural protein
Species: Homo sapiens
Database: Enrichr library Virus-Host PPI P-HIPSTer 2020
Set type: human proteins that interact, or are predicted to interact, with a virus or viral protein
Resource: http://phipster.org/

Genes (46):
AP2A1 ATM BAG3 BRCA1 CBX5 CD8A CDK2 CSNK2A1 CTNNB1 CUL3 DIAPH1 ELAVL1 EP300 ESR1 EVL EZR F2 FASLG FN1 GRB2 GSK3B HSP90AA1 HSP90AB1 LILRB1 NPM1
PSMC4 SFN SRC SRPK2 STAT1 STAT3 TAP2 TERF1 TERF2 TK1 TP53 TRAF2 VARS1 VCAM1 VCP YWHAB YWHAE YWHAG YWHAH YWHAQ YWHAZ
